positive regulation of receptor signaling pathway via STAT
Gallus gallus, Gene Ontology annotations

Any process that activates or increases the frequency, rate or extent of receptor signaling pathway via STAT.

Identifier: GO:1904894
Synonyms: positive regulation of kinase activated-STAT cascade; positive regulation of kinase-STAT cascade; positive regulation of STAT signalling pathway; up regulation of kinase activated-STAT cascade; up regulation of kinase-STAT cascade; up regulation of STAT cascade
Parent terms: is a positive regulation of signal transduction; is a regulation of receptor signaling pathway via STAT
Regulates: positively regulates cell surface receptor signaling pathway via STAT
Child terms with annotated genes: positive regulation of receptor signaling pathway via JAK-STAT (18)
Aspect: biological process
Evidence codes: IEA electronic annotation; ISS sequence or structural similarity

Genes annotated directly (1):
- IL6 (interleukin 6): involved in, ISS

Genes annotated directly: involved in, IEA (4):
A0A8V0XYT6, CRLF2, LIF, NLK

Further genes annotated to more specific terms (18):
CALM1, CRLF3, CYP1B1, EP300, ERBB4, GH, GHR, HES1, IL10, IL10RB, IL26, JAK2, KIT, LEP, NOTCH1, PRL, USP1, WDR48
